decreased superior semicircular canal size
Mus musculus, Mouse Genome Informatics, Mammalian Phenotype annotations of single-gene genotypes

small size of the upper, superior segment of the long bony tube of the labyrinth that is involved in the sense of balance

Identifier: MP:0003166
Synonyms: reduced size of anterior semicircular canal; reduced size of superior semicircular canal
Parent terms: is a abnormal superior semicircular canal morphology

Genes whose perturbation gives this phenotype (5):
- Chd7 (chromodomain helicase DNA binding protein 7): Chd7<Trooper>/Chd7<+> PMID:29615807
- Efnb2 (ephrin B2): Efnb2<tm1.1Henk>/Efnb2<+> PMID:17158005; Efnb2<tm1Henk>/Efnb2<+> PMID:17158005
- Eya1 (EYA transcriptional coactivator and phosphatase 1): Eya1<bor>/Eya1<bor> PMID:18678597; Eya1<tm1Rilm>/Eya1<+> PMID:18678597
- Hmx3 (H6 homeobox 3): Hmx3<tm1Ebo>/Hmx3<tm1Ebo> PMID:9389661
- Pv (pivoter): Pv/Pv<+>
